contractile fiber
Homo sapiens, miEAA, miRPathDB GO Cellular component mature

microRNAs (4):
hsa-miR-1-3p hsa-miR-30a-5p hsa-miR-3162-3p hsa-miR-3978
